# positive regulation of multi-organism process

Organism: Homo sapiens
Source: Harmonizome dataset GO Biological Process Annotations 2015
Set type: biological process

Any process that activates or increases the frequency, rate or extent of a multi-organism process, a process in which an organism has an effect on another organism of the same or different species. (Gene Ontology, GO_0043902)

Genes (141):
- ACOD1 (aconitate decarboxylase 1)
- ACVR1B (activin A receptor type 1B)
- ADAR (adenosine deaminase RNA specific)
- ADARB1 (adenosine deaminase RNA specific B1)
- ANKRD17 (ankyrin repeat domain 17)
- APOE (apolipoprotein E)
- AURKA (aurora kinase A)
- BAD (BCL2 associated agonist of cell death)
- BCL2L11 (BCL2 like 11)
- C1QBP (complement C1q binding protein)
- CACNA1H (calcium voltage-gated channel subunit alpha1 H)
- CCL5 (C-C motif chemokine ligand 5)
- CCNH (cyclin H)
- CCNT1 (cyclin T1)
- CD180 (CD180 molecule)
- CD28 (CD28 molecule)
- CDK7 (cyclin dependent kinase 7)
- CDK9 (cyclin dependent kinase 9)
- CHD1 (chromodomain helicase DNA binding protein 1)
- CHMP2A (charged multivesicular body protein 2A)
- CHMP2B (charged multivesicular body protein 2B)
- CHMP4B (charged multivesicular body protein 4B)
- CHMP4C (charged multivesicular body protein 4C)
- CIB1 (calcium and integrin binding 1)
- CTDP1 (CTD phosphatase 1)
- DDB1 (damage specific DNA binding protein 1)
- DDX3X (DEAD-box helicase 3 X-linked)
- DDX60 (DExD/H-box helicase 60)
- DHX58 (DExH-box helicase 58)
- DRD4 (dopamine receptor D4)
- EDNRB (endothelin receptor type B)
- ELL (elongation factor for RNA polymerase II)
- ELOA (elongin A)
- ELOB (elongin B)
- ELOC (elongin C)
- EP300 (EP300 lysine acetyltransferase)
- ERCC2 (ERCC excision repair 2, TFIIH core complex helicase subunit)
- ERCC3 (ERCC excision repair 3, TFIIH core complex helicase subunit)
- F2RL1 (F2R like trypsin receptor 1)
- FCER2 (Fc epsilon receptor II)
- GLRA1 (glycine receptor alpha 1)
- GTF2F1 (general transcription factor IIF subunit 1)
- GTF2F2 (general transcription factor IIF subunit 2)
- GTF2H1 (general transcription factor IIH subunit 1)
- GTF2H3 (general transcription factor IIH subunit 3)
- GTF2H4 (general transcription factor IIH subunit 4)
- HACD3 (3-hydroxyacyl-CoA dehydratase 3)
- HPN (hepsin)
- IFIT1 (interferon induced protein with tetratricopeptide repeats 1)
- IFNG (interferon gamma)
- INHBA (inhibin subunit beta A)
- INHBB (inhibin subunit beta B)
- JUN (Jun proto-oncogene, AP-1 transcription factor subunit)
- LEF1 (lymphoid enhancer binding factor 1)
- LY86 (lymphocyte antigen 86)
- LY96 (lymphocyte antigen 96)
- MDFIC (MyoD family inhibitor domain containing)
- MIF (macrophage migration inhibitory factor)
- MNAT1 (MNAT1 component of CDK activating kinase)
- MVB12A (multivesicular body subunit 12A)
- MVB12B (multivesicular body subunit 12B)
- NCBP1 (nuclear cap binding protein subunit 1)
- NCBP2 (nuclear cap binding protein subunit 2)
- NELFA (negative elongation factor complex member A)
- NELFB (negative elongation factor complex member B)
- NELFCD (negative elongation factor complex member C/D)
- NELFE (negative elongation factor complex member E)
- NOD2 (nucleotide binding oligomerization domain containing 2)
- NOS2 (nitric oxide synthase 2)
- NR5A2 (nuclear receptor subfamily 5 group A member 2)
- OXT (oxytocin/neurophysin I prepropeptide)
- OXTR (oxytocin receptor)
- P2RY1 (purinergic receptor P2Y1)
- PC (pyruvate carboxylase)
- PDE3A (phosphodiesterase 3A)
- PDE5A (phosphodiesterase 5A)
- PFN1 (profilin 1)
- PKN2 (protein kinase N2)
- PLAT (plasminogen activator, tissue type)
- PLB1 (phospholipase B1)
- PLCB1 (phospholipase C beta 1)
- POLR2A (RNA polymerase II subunit A)
- POLR2B (RNA polymerase II subunit B)
- POLR2C (RNA polymerase II subunit C)
- POLR2D (RNA polymerase II subunit D)
- POLR2E (RNA polymerase II, I and III subunit E)
- POLR2F (RNA polymerase II, I and III subunit F)
- POLR2G (RNA polymerase II subunit G)
- POLR2H (RNA polymerase II, I and III subunit H)
- POLR2I (RNA polymerase II subunit I)
- POLR2J (RNA polymerase II subunit J)
- POLR2K (RNA polymerase II, I and III subunit K)
- POLR2L (RNA polymerase II, I and III subunit L)
- PPIA (peptidylprolyl isomerase A)
- PPIB (peptidylprolyl isomerase B)
- PPID (peptidylprolyl isomerase D)
- PPIE (peptidylprolyl isomerase E)
- PPIH (peptidylprolyl isomerase H)
- PRKCA (protein kinase C alpha)
- RAB7A (RAB7A, member RAS oncogene family)
- RAD23A (RAD23 nucleotide excision repair protein A)
- RSF1 (remodeling and spacing factor 1)
- SASH1 (SAM and SH3 domain containing 1)
- SIRT2 (sirtuin 2)
- SMARCA4 (SWI/SNF related BAF chromatin remodeling complex subunit ATPase 4)
- SMARCB1 (SWI/SNF related BAF chromatin remodeling complex subunit B1)
- SMURF2 (SMAD specific E3 ubiquitin protein ligase 2)
- SNW1 (SNW domain containing 1)
- SP1 (Sp1 transcription factor)
- SRPK1 (SRSF protein kinase 1)
- SRPK2 (SRSF protein kinase 2)
- SSRP1 (structure specific recognition protein 1)
- STAU1 (staufen double-stranded RNA binding protein 1)
- SUPT16H (SPT16 homolog, facilitates chromatin remodeling subunit)
- SUPT4H1 (SPT4 homolog, DSIF elongation factor subunit)
- SUPT5H (SPT5 homolog, DSIF elongation factor subunit)
- TAF11 (TATA-box binding protein associated factor 11)
- TARBP2 (TARBP2 subunit of RISC loading complex)
- TBC1D20 (TBC1 domain family member 20)
- TCEA1 (transcription elongation factor A1)
- TFAP4 (transcription factor AP-4)
- TMEM250 (transmembrane protein 250)
- TMPRSS2 (transmembrane serine protease 2)
- TOP2A (DNA topoisomerase II alpha)
- TRAF6 (TNF receptor associated factor 6)
- TRIM11 (tripartite motif containing 11)
- TRIM15 (tripartite motif containing 15)
- TRIM21 (tripartite motif containing 21)
- TRIM38 (tripartite motif containing 38)
- TSG101 (tumor susceptibility 101)
- USP17L2 (ubiquitin specific peptidase 17 like family member 2)
- VAPA (VAMP associated protein A)
- VAPB (VAMP associated protein B and C)
- VIP (vasoactive intestinal peptide)
- VPS37B (VPS37B subunit of ESCRT-I)
- VPS4A (vacuolar protein sorting 4 homolog A)
- VPS4B (vacuolar protein sorting 4 homolog B)
- YTHDC2 (YTH N6-methyladenosine RNA binding protein C2)
- ZNF639 (zinc finger protein 639)
- ZP3 (zona pellucida glycoprotein 3)
- ZP4 (zona pellucida glycoprotein 4)

Link: http://amigo.geneontology.org/amigo/term/GO:0043902
